Organism: Homo sapiens
Source: miEAA, miRTarBase mature

microRNAs (20):
- hsa-miR-103a-3p
- hsa-miR-107
- hsa-miR-1255a
- hsa-miR-1255b-5p
- hsa-miR-15a-5p
- hsa-miR-15b-5p
- hsa-miR-16-5p
- hsa-miR-195-5p
- hsa-miR-2110
- hsa-miR-3605-5p
- hsa-miR-424-5p
- hsa-miR-4271
- hsa-miR-4468
- hsa-miR-4725-3p
- hsa-miR-497-5p
- hsa-miR-6077
- hsa-miR-6780b-5p
- hsa-miR-6838-5p
- hsa-miR-6840-3p
- hsa-miR-6894-5p

microRNA set: ALDH3B1
